Organism: Homo sapiens
Source: GenCC gene-disease validity submissions

Genes (1):
- LIPH (lipase H): strong (autosomal recessive, Labcorp Genetics (formerly Invitae)) PMID:17333281 PMID:18445047; definitive (autosomal recessive, G2P) PMID:19536142 PMID:29464811; strong (autosomal recessive, PanelApp Australia)

Disease: hypotrichosis 7
Identifier: MONDO:0011452
